Transcription factor: ZFP37 (ZFP37 zinc finger protein)
Species: Homo sapiens
Database: ChEA3 tissue library, brain
Content: genes co-expressed with the factor in samples of this tissue

Co-expressed genes (300):
VN1R33P, RP11-1058G23.1, CTA-326K9.1, OR51T1, TMEM247, RP3-393E18.3, KLHL28, WTAP, CLECL1, STMN1, MMP16, LDHAL6CP, ELOCP21, ZNF833P, ZNF292, ZNF286A, CDX4, VPS25, RP11-728D14.6, CSNK1A1, HSP90AA1, HAT1, GPBP1, PAPOLA, MAPK1IP1L,
SARNP, PHIP, INO80D, OR5B1P, DCLRE1C, ADNP, SRSF10, NDC80, SRSF3, RANBP17, SRSF6, RP1-169I5.4, H3-3B, CASKP1, TCF4, RPL12P23, OR7A15P, RP11-419C19.3, TUBA1A, MTPAP, ZNF440, ZC3H11D, RP4-635E18.9, HTN1, PHKBP1,
CCER1, TECRL, EIF4EP1, SNRPGP10, MCOLN3, RP11-104C4.2, RDH16, TMEM33, REXO1L1P, TCF23, EIF4EP3, NHSL1, TOB1, CREB5, TRIM26, ASB18, RBPJ, ALPK1, WEE1, C18orf54, SYNE2, DPYSL2, TPH2, PUS7L, ZBED5,
CYTL1, MORF4L1, TLK1, DHX36, RP11-572P18.1, IDH1, DYNAP, C1orf56, ORC4, PKD1L2, CNOT9, PSMA2, GNAI3, RO60, FER, RP11-693J15.3, TMEM209, SLFN12L, USP3, CCND2, HTN3, DELEC1, ARF6, RP11-794P6.2, RBL1,
N4BP2, GIMD1, MTF2, UBA6, LSM12, CTD-2554C21.2, EFCAB3, AC002069.6, YWHAZP8, UGT2A1, FASTKD3, ZNF717, CEP152, SOX4, ZMYM5, PLEKHH2, CTCFL, SLC22A25, RP11-484L7.2, OPHN1, BAZ2B, BZW1, SLC5A1, PATE4, ZDHHC20P3,
LINS1, MIER1, OR8G1, EYA4, EIF4E, THUMPD1, EPPIN, MARCKS, ZNF433, PARP15, TMSB15A, GGNBP1, OR13C2, AP002962.1, OCLN, BRIP1, NXNL2, HMGB1, FANCD2, ACSM2A, SKIL, ETNK1, XRRA1, MAP3K1, THOC2,
SRIP2, NFIA, TEX35, CHD9, FCAR, ADH4, ANKRD45, SAP18P3, F2RL3, NPAT, MMS22L, HMGN2, CYSLTR1, H2AZ1, ATOSA, RBM15, SGCE, LCLAT1, GLYATL1, POGLUT1, SLC35F1, AC073464.6, PTPRZ1, GOSR1, RNF217,
LDHB, BARD1, POTEC, SMIM18, ERVMER34-1, TMPRSS4, ZNF518A, TOPORS, FAM76A, ARID2, KIR3DX1, PTBP2, UBE2G1, MLLT3, PDE6A, SET, ZNRF4, TIGD1, BCLAF1, RP11-81M19.3, ANKRD10, HTRA4, NUDT19, EYS, CRACR2A,
ARHGAP15, MPPED2, ATP8B3, RIMKLB, ZNF300, ZPBP2, SETD2, PCDHA4, ZNF271P, HNRNPH1, NFIB, MRPL32P1, CEP78, SPATA1, ZEB1, SRGAP2C, RP11-465B22.3, ZNF621, DEDD, FAM111A, MDM4, B3GALT1, HDAC2, IQCF3, RP11-749H20.3,
CENPK, SPATA6L, CCDC90B, PSMB5, VMA21, ANKLE1, CFAP69, BTF3L4, BNIP3L, PHTF2, KAT6B, C6orf62, ZNF417, RP11-490K7.4, SAR1A, PPP1CB, DMTF1, RP11-33B1.1, STK3, INSL6, RP11-810K23.10, TSC22D2, POU5F2, AMD1P4, LCOR,
INMT-MINDY4, SBNO1, ZNF675, VNN3P, TRA2A, RP11-153M7.3, C3orf70, CEP57, BRCA1, FNTA, RP1-76C18.1, AEBP2, RPS3AP35, SOX11, HSPE1-MOB4, RP11-460G11.2, SALL3, ARL17B, TCAF2, COMMD3-BMI1, RBBP4, ARID4A, SPDYE21, MRPL50, CDKAL1,
MZT1P1, PRKD3, ULBP1, GADL1, CCNH, THOC1, ASTN2, PPIP5K2, ZNF286B, THAP9, ACVR2A, RP11-395B20.2, ZNF625-ZNF20, TIA1, RP11-386I23.1, CEP162, ABCA13, ZNF791, RPS4XP5, ZNF765, PARP11, IYD, CPN2, RP11-545M17.2, CHORDC1
